Organism: Homo sapiens
Source: Enrichr library GO Biological Process 2026
Set type: genes annotated to a Gene Ontology biological process
Resource: http://www.geneontology.org/

Genes (22):
- AGO2 (argonaute RISC catalytic component 2)
- CNOT1 (CCR4-NOT transcription complex subunit 1)
- CNOT7 (CCR4-NOT transcription complex subunit 7)
- CPEB3 (cytoplasmic polyadenylation element binding protein 3)
- CSDE1 (cold shock domain containing E1)
- DHX36 (DEAH-box helicase 36)
- DHX9 (DExH-box helicase 9)
- HELZ (helicase with zinc finger)
- HNRNPD (heterogeneous nuclear ribonucleoprotein D)
- HNRNPU (heterogeneous nuclear ribonucleoprotein U)
- IGF2BP1 (insulin like growth factor 2 mRNA binding protein 1)
- PABPC1 (poly(A) binding protein cytoplasmic 1)
- PAIP1 (poly(A) binding protein interacting protein 1)
- RC3H1 (ring finger and CCCH-type domains 1)
- SYNCRIP (synaptotagmin binding cytoplasmic RNA interacting protein)
- TNRC6B (trinucleotide repeat containing adaptor 6B)
- TNRC6C (trinucleotide repeat containing adaptor 6C)
- TOB1 (transducer of ERBB2, 1)
- YBX1 (Y-box binding protein 1)
- ZFP36 (ZFP36 zinc finger CCCH-type)
- ZFP36L1 (ZFP36 like 1 zinc finger CCCH-type)
- ZFP36L2 (ZFP36 like 2 zinc finger CCCH-type)

Gene set: Regulation of Nuclear-Transcribed mRNA Catabolic Process, Deadenylation-Dependent Decay (GO:1900151)
